transcription initiation at RNA polymerase II promoter
Homo sapiens, Gene Ontology annotations

A transcription initiation process that takes place at a RNA polymerase II gene promoter. Messenger RNAs (mRNA) genes, as well as some non-coding RNAs, are transcribed by RNA polymerase II.

Identifier: GO:0006367
Synonyms: transcription initiation from Pol II promoter; transcription initiation from RNA polymerase II promoter
Parent terms: is a DNA-templated transcription initiation; part of transcription by RNA polymerase II
Child terms with annotated genes: transcriptional start site selection at RNA polymerase II promoter (1); transcription initiation-coupled chromatin remodeling (56); RNA polymerase II preinitiation complex assembly (64); RNA polymerase II transcription initiation surveillance (19)
Aspect: biological process
Evidence codes: IBA biological aspect of ancestor; IC inferred by curator; IDA direct assay; IEA electronic annotation; IGI genetic interaction; IMP mutant phenotype; ISS sequence or structural similarity; NAS non-traceable author statement; TAS traceable author statement

Genes annotated directly (55):
- CCNH (cyclin H): involved in, NAS PMID:22572993; IDA PMID:7533895; IDA PMID:8692841; IBA
- CDK7 (cyclin dependent kinase 7): involved in, NAS PMID:22572993; IDA PMID:26257281; IDA PMID:7533895; TAS PMID:7533895; 2 more
- CDK9 (cyclin dependent kinase 9): involved in, TAS PMID:10866664
- E2F2 (E2F transcription factor 2): involved in, TAS PMID:8246996
- E2F3 (E2F transcription factor 3): involved in, TAS PMID:8246996
- ELOA (elongin A): involved in, IDA PMID:7660122
- ELOB (elongin B): involved in, IDA PMID:7660122
- ELOC (elongin C): involved in, IDA PMID:7660122
- ERCC2 (ERCC excision repair 2, TFIIH core complex helicase subunit): involved in, NAS PMID:22572993; IDA PMID:8692841
- ERCC3 (ERCC excision repair 3, TFIIH core complex helicase subunit): involved in, NAS PMID:22572993; IDA PMID:8692841; IEA; IBA
- GTF2A1 (general transcription factor IIA subunit 1): involved in, IEA; IBA
- GTF2A1L (general transcription factor IIA subunit 1 like): involved in, IEA; IBA
- GTF2A2 (general transcription factor IIA subunit 2): involved in, IDA PMID:7958899; IEA
- GTF2B (general transcription factor IIB): involved in, IMP PMID:12931194; IDA PMID:3029109; IMP PMID:9420329
- GTF2E1 (general transcription factor IIE subunit 1): involved in, TAS PMID:1956398; IEA; IBA
- GTF2E2 (general transcription factor IIE subunit 2): involved in, TAS PMID:1956398; IEA; IBA
- GTF2F1 (general transcription factor IIF subunit 1): involved in, IDA PMID:15351637; TAS PMID:1734284; IDA PMID:7929273; IEA; 1 more
- GTF2F2 (general transcription factor IIF subunit 2): involved in, IDA PMID:15351637; IEA; ISS; IBA
- GTF2H1 (general transcription factor IIH subunit 1): involved in, NAS PMID:22572993; IDA PMID:8692841
- GTF2H2 (general transcription factor IIH subunit 2): involved in, IDA PMID:10924514; NAS PMID:22572993; IBA
- GTF2H3 (general transcription factor IIH subunit 3): involved in, NAS PMID:22572993; IBA
- GTF2H4 (general transcription factor IIH subunit 4): involved in, NAS PMID:22572993; IBA
- GTF2H5 (general transcription factor IIH subunit 5): involved in, NAS PMID:22572993; IEA
- MAZ (MYC associated zinc finger protein): involved in, IDA (has input MYC; has input C2) PMID:1502157
- MED17 (mediator complex subunit 17): involved in, TAS PMID:9989412
- MED23 (mediator complex subunit 23): involved in, TAS PMID:9989412
- MED26 (mediator complex subunit 26): involved in, TAS PMID:9989412
- MED27 (mediator complex subunit 27): involved in, TAS PMID:9989412
- MED7 (mediator complex subunit 7): involved in, TAS PMID:9989412
- MNAT1 (MNAT1 component of CDK activating kinase): involved in, NAS PMID:22572993; IDA PMID:8692841; IBA
- POLR2A (RNA polymerase II subunit A): involved in, IDA PMID:16769904; IDA PMID:9852112
- POLR2B (RNA polymerase II subunit B): involved in, IDA PMID:16769904; IDA PMID:9852112; IBA
- POLR2C (RNA polymerase II subunit C): involved in, IDA PMID:16769904; IDA PMID:9852112
- POLR2D (RNA polymerase II subunit D): involved in, IDA PMID:16769904; IDA PMID:9852112; IBA
- POLR2E (RNA polymerase II, I and III subunit E): involved in, IDA PMID:16769904; IDA PMID:9852112
- POLR2F (RNA polymerase II, I and III subunit F): involved in, IDA PMID:16769904; IDA PMID:9852112
- POLR2G (RNA polymerase II subunit G): involved in, IDA PMID:16769904; IDA PMID:9852112; IBA
- POLR2H (RNA polymerase II, I and III subunit H): involved in, IDA PMID:16769904; IDA PMID:9852112
- POLR2I (RNA polymerase II subunit I): involved in, IDA PMID:16769904; IDA PMID:9852112; IBA
- POLR2J (RNA polymerase II subunit J): involved in, IDA PMID:16769904; IDA PMID:9852112
- POLR2K (RNA polymerase II, I and III subunit K): involved in, IDA PMID:16769904; IDA PMID:9852112
- POLR2L (RNA polymerase II, I and III subunit L): involved in, IDA PMID:16769904; IDA PMID:9852112
- POLR2M (RNA polymerase II subunit M): involved in, IDA PMID:16769904
- PPARGC1A (PPARG coactivator 1 alpha): involved in, TAS PMID:14636573
- TAF1 (TATA-box binding protein associated factor 1): involved in, IDA PMID:17996705; IGI with UniProtKB:Q60544 PMID:25412659; ISS
- TAF10 (TATA-box binding protein associated factor 10): involved in, IC PMID:7729427; IDA PMID:9603525; IBA
- TAF11 (TATA-box binding protein associated factor 11): involved in, IC PMID:7729427; IEA
- TAF12 (TATA-box binding protein associated factor 12): involved in, IDA PMID:9603525
- TAF13 (TATA-box binding protein associated factor 13): involved in, IC PMID:7729427
- TAF2 (TATA-box binding protein associated factor 2): involved in, IMP PMID:10409744; IDA PMID:9418870; IBA
- TAF4 (TATA-box binding protein associated factor 4): involved in, IDA PMID:12771217; IDA PMID:9603525; IBA
- TAF5 (TATA-box binding protein associated factor 5): involved in, IDA PMID:9045704; IDA PMID:9603525; IBA
- TAF6 (TATA-box binding protein associated factor 6): involved in, IDA PMID:15328371; IDA PMID:9603525; IEA
- TAF7 (TATA-box binding protein associated factor 7): involved in, IDA PMID:16407123; IDA PMID:9603525; IEA
- TBP (TATA-box binding protein): involved in, TAS PMID:2363050; IC PMID:7729427

Genes annotated directly: involved in, IEA (16):
- TAF11L4 (TATA-box binding protein associated factor 11 like 4)
- TAF11L9 (TATA-box binding protein associated factor 11 like 9)
- TAF11L6 (TATA-box binding protein associated factor 11 like 6)
- TAF11L12 (TATA-box binding protein associated factor 11 like 12)
- TAF11L8 (TATA-box binding protein associated factor 11 like 8)
- TAF11L14 (TATA-box binding protein associated factor 11 like 14)
- TAF11L5 (TATA-box binding protein associated factor 11 like 5)
- TAF11L7 (TATA-box binding protein associated factor 11 like 7)
- TAF11L10 (TATA-box binding protein associated factor 11 like 10)
- TAF11L3 (TATA-box binding protein associated factor 11 like 3)
- TAF7L (TATA-box binding protein associated factor 7 like)
- TAF6L (TATA-box binding protein associated factor 6 like)
- TAF11L2 (TATA-box binding protein associated factor 11 like 2)
- TAF11L11 (TATA-box binding protein associated factor 11 like 11)
- TAF11L13 (TATA-box binding protein associated factor 11 like 13)
- LINC02218 (long independently transcribed non-coding RNA 2218)

Genes annotated directly: involved in, IBA (4):
MED8, TAF8, TAF4B, GTF2H2C

Complexes and other annotated entities (4):
- DNA-directed RNA polymerase II complex, Pol II(G) variant: involved in, IDA PMID:16769904
- DNA-directed RNA polymerase II complex: involved in, IDA PMID:9852112
- General transcription factor TFIIF complex: involved in, IDA PMID:15351637
- General transcription factor TFIIH complex: involved in, NAS PMID:22572993

Further genes annotated to more specific terms (100):
- AICDA (activation induced cytidine deaminase)
- APEX1 (apurinic/apyrimidinic endodeoxyribonuclease 1)
- APOBEC1 (apolipoprotein B mRNA editing enzyme catalytic subunit 1)
- APOBEC2 (apolipoprotein B mRNA editing enzyme catalytic subunit 2)
- APOBEC3A (apolipoprotein B mRNA editing enzyme catalytic subunit 3A)
- APOBEC3C (apolipoprotein B mRNA editing enzyme catalytic subunit 3C)
- APOBEC3F (apolipoprotein B mRNA editing enzyme catalytic subunit 3F)
- ARID1A (AT-rich interaction domain 1A)
- ARID1B (AT-rich interaction domain 1B)
- ARID5B (AT-rich interaction domain 5B)
- ARMC5 (armadillo repeat containing 5)
- ASH2L (ASH2 like, histone lysine methyltransferase complex subunit)
- ATAD2 (ATPase family AAA domain containing 2)
- ATAD2B (ATPase family AAA domain containing 2B)
- ATF2 (activating transcription factor 2)
- BRD7 (bromodomain containing 7)
- CTCFL (CCCTC-binding factor like)
- DPY30 (dpy-30 histone methyltransferase complex regulatory subunit)
- DR1 (down-regulator of transcription 1)
- EGR1 (early growth response 1)
- EP300 (EP300 lysine acetyltransferase)
- EP400P1 (EP400 pseudogene 1)
- ESR1 (estrogen receptor 1)
- FAM47E (family with sequence similarity 47 member E)
- GLYR1 (glyoxylate reductase 1 homolog)
- HEMK2 (HemK methyltransferase 2, ETF1 glutamine and histone H4 lysine)
- INTS1 (integrator complex subunit 1)
- INTS10 (integrator complex subunit 10)
- INTS11 (integrator complex subunit 11)
- INTS12 (integrator complex subunit 12)
- INTS13 (integrator complex subunit 13)
- INTS14 (integrator complex subunit 14)
- INTS15 (integrator complex subunit 15)
- INTS2 (integrator complex subunit 2)
- INTS3 (integrator complex subunit 3)
- INTS4 (integrator complex subunit 4)
- INTS5 (integrator complex subunit 5)
- INTS6 (integrator complex subunit 6)
- INTS7 (integrator complex subunit 7)
- INTS8 (integrator complex subunit 8)
- INTS9 (integrator complex subunit 9)
- KAT2B (lysine acetyltransferase 2B)
- KAT7 (lysine acetyltransferase 7)
- KAT8 (lysine acetyltransferase 8)
- KDM1B (lysine demethylase 1B)
- KDM5A (lysine demethylase 5A)
- KMT2A (lysine methyltransferase 2A)
- MACROH2A1 (macroH2A.1 histone)
- MED1 (mediator complex subunit 1)
- MED10 (mediator complex subunit 10)
- MED11 (mediator complex subunit 11)
- MED14 (mediator complex subunit 14)
- MED15 (mediator complex subunit 15)
- MED16 (mediator complex subunit 16)
- MED18 (mediator complex subunit 18)
- MED19 (mediator complex subunit 19)
- MED20 (mediator complex subunit 20)
- MED21 (mediator complex subunit 21)
- MED22 (mediator complex subunit 22)
- MED24 (mediator complex subunit 24)
- MED25 (mediator complex subunit 25)
- MED28 (mediator complex subunit 28)
- MED29 (mediator complex subunit 29)
- MED30 (mediator complex subunit 30)
- MED31 (mediator complex subunit 31)
- MED4 (mediator complex subunit 4)
- MED6 (mediator complex subunit 6)
- MED9 (mediator complex subunit 9)
- MEN1 (menin 1)
- MYOCD (myocardin)
- NOC2L (NOC2 like nucleolar associated transcriptional repressor)
- OGG1 (8-oxoguanine DNA glycosylase)
- PADI2 (peptidyl arginine deiminase 2)
- PHF2 (PHD finger protein 2)
- PPP2CA (protein phosphatase 2 catalytic subunit alpha)
- PPP2R1A (protein phosphatase 2 scaffold subunit Aalpha)
- PRMT3 (protein arginine methyltransferase 3)
- RBBP5 (RB binding protein 5, histone lysine methyltransferase complex subunit)
- RBM14 (RNA binding motif protein 14)
- RBX1 (ring-box 1)
- SGF29 (SAGA complex associated factor 29)
- SIRT7 (sirtuin 7)
- SMARCA4 (SWI/SNF related BAF chromatin remodeling complex subunit ATPase 4)
- SMARCB1 (SWI/SNF related BAF chromatin remodeling complex subunit B1)
- SMARCD1 (SWI/SNF related BAF chromatin remodeling complex subunit D1)
- SPHK2 (sphingosine kinase 2)
- SPI1 (Spi-1 proto-oncogene)
- TAF1L (TATA-box binding protein associated factor 1 like)
- TAF3 (TATA-box binding protein associated factor 3)
- TAF9 (TATA-box binding protein associated factor 9)
- TET1 (tet methylcytosine dioxygenase 1)
- TET2 (tet methylcytosine dioxygenase 2)
- TET3 (tet methylcytosine dioxygenase 3)
- TP53 (tumor protein p53)
- TRMT112 (tRNA methyltransferase activator subunit 11-2)
- USP21 (ubiquitin specific peptidase 21)
- VPS72 (vacuolar protein sorting 72 homolog)
- WBP2 (WW domain binding protein 2)
- WDR5 (WD repeat domain 5)
- ZNHIT1 (zinc finger HIT-type containing 1)
